PMC7825356-8844261.f3.docx-266-ZNF766 ZNF766
Homo sapiens, Enrichr library Rummagene transcription factors

Study: PMC7825356
Set type: gene sets mined from supplementary tables of open-access papers
Resource: https://rummagene.com/

Genes (34):
TMC4, ZNF160, VN1R4, ZNF347, PRKCG, CNOT3, CACNG8, LILRA2, LENG1, TTYH1, LILRA1, CACNG6, LILRB1, RPS9, NDUFA3, LILRB2, LILRA3, PRPF31, LILRA5, OSCAR, ZNF880, LAIR2, MBOAT7, ZNF665, LAIR1,
CACNG7, MYADM, LILRB5, LILRA4, TFPT, LILRA6, ZNF429, NLRP12, TSEN34
